Organism: Homo sapiens
Source: Rat Genome Database disease ontology annotations
Evidence codes: IAGP association of genotype and phenotype

Genes annotated directly (1):
- RAP1GDS1 (Rap1 GTPase-GDP dissociation stimulator 1): IAGP from ClinVar; IAGP from OMIM; IAGP from ClinVar PMID:25741868

Disease: ALFADHEL SYNDROME
Identifier: DOID:9003388
Synonyms: AFDL
Parent terms: is a Facies; is a Neurodevelopmental Disorders
